# Cytosolic lysine transfer rnas (TRNA-C-LYS)

Organism: Drosophila melanogaster
Source: FlyBase gene groups

Cytosolic lysine-ttt transfer rnas (TRNA-C-LYS-TTT) (6):
tRNA:Lys-TTT-2-4, tRNA:Lys-TTT-1-1, tRNA:Lys-TTT-2-3, tRNA:Lys-TTT-2-1, tRNA:Lys-TTT-2-2, tRNA:Lys-TTT-2-5

Cytosolic lysine-ctt transfer rnas (TRNA-C-LYS-CTT) (13):
- tRNA:Lys-CTT-1-8 (transfer RNA:Lysine-CTT 1-8)
- tRNA:Lys-CTT-1-5 (transfer RNA:Lysine-CTT 1-5)
- tRNA:Lys-CTT-1-11 (transfer RNA:Lysine-CTT 1-11)
- tRNA:Lys-CTT-1-3 (transfer RNA:Lysine-CTT 1-3)
- tRNA:Lys-CTT-1-2 (transfer RNA:Lysine-CTT 1-2)
- tRNA:Lys-CTT-1-7 (transfer RNA:Lysine-CTT 1-7)
- tRNA:Lys-CTT-1-4 (transfer RNA:Lysine-CTT 1-4)
- tRNA:Lys-CTT-1-1 (transfer RNA:Lysine-CTT 1-1)
- tRNA:Lys-CTT-1-6 (transfer RNA:Lysine-CTT 1-6)
- tRNA:Lys-CTT-1-13 (transfer RNA:Lysine-CTT 1-13)
- tRNA:Lys-CTT-1-10 (transfer RNA:Lysine-CTT 1-10)
- tRNA:Lys-CTT-1-9 (transfer RNA:Lysine-CTT 1-9)
- tRNA:Lys-CTT-1-12 (transfer RNA:Lysine-CTT 1-12)

Identifier: FBgg0000404
Parent terms: subgroup of Cytosolic transfer rnas (TRNA-C)
Child terms with annotated genes: Cytosolic lysine-ttt transfer rnas (TRNA-C-LYS-TTT) (6); Cytosolic lysine-ctt transfer rnas (TRNA-C-LYS-CTT) (13)
